Set: COLQ
Species: Homo sapiens
Database: Harmonizome dataset Pathway Commons Protein-Protein Interactions
Description: collagen-like tail subunit (single strand of homotrimer) of asymmetric acetylcholinesterase. This gene encodes the subunit of a collagen-like molecule associated with acetylcholinesterase in skeletal muscle. Each molecule is composed of three identical subunits. Each subunit contains a proline-rich attachment domain (PRAD) that binds an acetylcholinesterase tetramer to anchor the catalytic subunit of the enzyme to the basal lamina. Mutations in this gene are associated with endplate acetylcholinesterase deficiency. Multiple transcript variants encoding different isoforms have been found for this gene. [provided by RefSeq, Jul 2008] (NCBI Entrez Gene Database, 8292)
Link: http://www.ncbi.nlm.nih.gov/gene/8292
Set type: interacting protein
Association: protein-protein associations from low-throughput or high-throughput protein-protein interaction data
Measurement: association by data aggregation

Genes (4):
- BCHE (butyrylcholinesterase)
- MUSK (muscle associated receptor tyrosine kinase)
- UBC (ubiquitin C)
- ACHE (acetylcholinesterase (Yt blood group))
